Organism: Mus musculus
Source: MSigDB 2026.2.Mm, Mammalian Phenotype Ontology

Members (463):
Fzd3, Ppm1d, Rabl2, Slc17a5, Bad, Itpr1, Terf2ip, Sri, Pycr1, Sox4, Pparg, Krtcap2, Gpr26, Cartpt, Grik4, Serpina3c, Fbxl9, Retnlb, Farsa, Nampt, Sertad1, Zfp462, Vac14, Trappc9, Trp53inp1,
Ism1, Npy1r, Gck, Pdx1, Pdpk1, Il1r1, Aqp1, Sesn2, a, Tcf7l2, Slc25a18, Nr1h4, Otud3, Bltp1, Sik2, Ank2, Arfgap3, Gimap6, Chgb, Npy6r, Gfral, Apoc4, Iqcf1, Mafa, Ccdc80,
Pnliprp1, Ehmt2, Jade3, Abhd15, Ptcd1, Scg3, Nacc1, Egfem1, Fgf21, Rapgef3, Knl1, Ptprn2, Gckr, Zfp787, Col5a3, Pam, Gpr15, Prkd3, Agl, Ilrun, Grm3, Ins2, C1ql4, Trim25, Abcc5,
Reg3b, Polr2f, Cd38, Sh2b1, Ildr2, Gucy2c, Eif4g2, Gdi2, Emsy, Dis3, Cyp11b1, Kcnj11, Ip6k1, Tigd3, Rbm4, Odad3, Pclaf, Sec61a1, Plin1, Mpp2, Zfp251, Fhip2a, Trio, Prdm14, Atm,
Dhx29, Cabp5, Ddit3, Otp, Trib1, Mir485, Fkbp1b, Irs4, Ldlr, Mir10b, Lonrf2, Stxbp3, Ranbp2, Dpp8, Hint2, Ccl2, Slc30a7, Prlh, Htr2c, Kcnh6, Slc19a2, Cacna2d1, Thra, Pcm1, Irs1,
Gper1, Glp1r, Adipoq, Ggps1, mt-Tl1, Gipr, Ift88, Cyb5r4, Nrxn1, Wdfy2, Acadvl, Sncb, Prss35, Cavin1, Celf4, Rnaset2b, Ranbp3l, Igsf8, Tanc2, Insr, Ap4e1, Sidt2, Hmgcr, Tgm2, Pald1,
Ebf2, Meis3, Ccar2, Becn2, Pigc, Baiap2l1, Tbc1d4, Prkab1, Aak1, Ing5, Brcc3dc, Col4a5, Ttc12, Gpr27, Nucks1, Cpe, Trmt2a, Kifap3, Foxk2, Gpx3, Bpifc, Serp1, Acsm3, Il15, Fam13a,
Rgs10, Ffar2, Dus1l, Acox3, Pcbd1, Phpt1, 2010003K11Rik, Cacna1e, Foxo3, Enho, Actmap, Cisd2, Adipor2, Gsta4, Ctdspl, Ptprn, Ces2a, Prlr, Mmaa, Slc2a4, Pwwp2b, Tyk2, Iqsec3, Prdm4, Prkcd,
Slc30a8, Surf4, Onecut1, Myo3a, Ccdc116, Pik3c2g, Bbs5, Nnt, Sqstm1, Sgms1, Ppp1r3a, Lyar, Unc13a, Depdc5, Lncenc1, Rufy2, Fgl1, Esr1, Kmt2b, Bscl2, Vps13b, Mir129-2, Osmr, Pik3r1, Mapkbp1,
Lep, Slc26a2, Cebpa, Gad2, Plscr3, Ppp4r3b, Il6, Cspg4, Pcsk1n, Ddi2, Fem1b, Rph3al, Slx4, Myrip, Rbms1, Prkab2, Dtx4, Pard6a, Neurog3, Ppa1, Gem, Ffar4, Fcor, Abcc8, Ppp1r3c,
Slc2a13, Cs, Pbx1, Dpm2, Adipor1, Insig1, Col14a1, Apoe, Oma1, Anapc7, Slc6a2, Marchf2, Aldh1b1, Pyy, Lactb, Eif2ak3, Adra1b, Ccnd2, Ube4a, Prkag2, Dync1h1, Herc1, Ceacam2, Fgb, Urm1,
Tlk1, Usp12, Col6a1, Crtc1, Mgat4a, Ncoa3, Dynll2, Pomc, Pax6, Rgs7, Pm20d1, Swt1, Eef2kmt, Cyp19a1, Noct, Nisch, Lepr, Hnf1b, Hkdc1, Slc12a5, Apbb2, Lrp5, Wdr45, Gt(ROSA)26Sor, Rps6ka3,
Ppard, Prkaa2, Clock, Ttll10, Rel, Nbr1, Hpca, Pfkm, Kif16b, Stxbp1, Prdx5, Lcmt1, Trpm1, Tmem273, Rims2, Lpin1, Palm, Ctbs, Col6a3, Insl5, Nt5c1b, Gnl1, P2ry14, Acot12, Mpc2,
Rarres2, Steap4, Vdac1, Lcn2, Ghrh, Mtmr3, Gh, Fstl1, Prdm8, Mrap2, Gpr45, Mettl18, Fam131a, Sord, Zfp664, Gpr83, Crebbp, E2f1, Tbc1d22b, Irs2, Prdx3, Pax5, Tead1, Stx4a, Pcdh8,
Cpd, Mss51, Zeb1, Flywch2, Hnf4a, Commd9, Alx3, Hyal6, Arfgef3, Wfs1, Gramd2b, Ninj2, Afmid, Hycc1, Herpud1, Akt2, Tle4, Pik3ca, Plaat3, Bmal1, Golga3, Ccr9, Sulf2, Efr3b, Il11,
Pgbd5, Mc4r, Letmd1, Glis3, Adcyap1r1, Cxcl14, Cadps2, Il12b, Mettl6, Chmp3, Cep19, Rasgrf1, Gm26330, Cacna1d, Alms1, Socs2, Insm2, Kat2b, Sec24d, Usp30, Gpr101, Rps6, Lztfl1, Ero1b, Rbm4b,
Sln, Ide, Coq8b, Rfx6, Scn2b, Ano5, Chd8, Gpbar1, Nr2c2, Tbccd1, Slc20a2, Ncoa5, Rps6kb1, Glb1l2, Exoc3l2, 2210408I21Rik, Serinc2, Sirpa, Hmga1, Sirt6, Gnas, Pole2, Hmgn3, Ccdc25, Gys2,
Eno3, Cnksr2, Eepd1, Spag7, Vipr1, 4833411C07Rik, Cyp7b1, Dgcr2, Hdc, Bnip3, Arnt2, Abcg2, Reln, Irak3, Pcsk2, Ociad1, Prex2, Hipk3, Tulp3, Steap3, Pcsk1, Marchf6, Appl1, Ttc38, Pla2g4a,
Cacnb2, Foxa1, Capn11, Ffar3, Nedd4, Igfbp4, Lmna, C1qtnf1, C2cd5, Mmgt2, Uox, Eprs1, Fam3b

Gene set: MP_IMPAIRED_GLUCOSE_TOLERANCE
less than the normal response to oral consumption or intravenous injection of specified amounts of glucose and indicative of insulin resistance; measured by determining whole blood or plasma sugar level in a fasting state before and after taking glucose at specified intervals
Exact source: MP:0005293
